microRNA set: intracellular chloride ion homeostasis (GO:0030644)
Species: Homo sapiens
Database: miEAA, GO Annotations indirect mature

microRNAs (53):
hsa-let-7c-5p, hsa-miR-1237-5p, hsa-miR-16-5p, hsa-miR-190a-3p, hsa-miR-203a-3p, hsa-miR-224-5p, hsa-miR-2277-3p, hsa-miR-25-3p, hsa-miR-30a-5p, hsa-miR-3178, hsa-miR-32-5p, hsa-miR-328-5p, hsa-miR-329-3p, hsa-miR-3614-5p, hsa-miR-362-3p, hsa-miR-363-3p, hsa-miR-367-3p, hsa-miR-3941, hsa-miR-4285, hsa-miR-4313, hsa-miR-4325, hsa-miR-433-5p, hsa-miR-4433a-5p, hsa-miR-4433b-5p, hsa-miR-4469,
hsa-miR-4479, hsa-miR-4488, hsa-miR-4646-3p, hsa-miR-4667-3p, hsa-miR-4697-5p, hsa-miR-4719, hsa-miR-4726-3p, hsa-miR-4789-5p, hsa-miR-5011-5p, hsa-miR-5193, hsa-miR-542-3p, hsa-miR-548az-5p, hsa-miR-548n, hsa-miR-548t-5p, hsa-miR-5580-3p, hsa-miR-603, hsa-miR-6075, hsa-miR-6500-3p, hsa-miR-6504-3p, hsa-miR-6749-3p, hsa-miR-6840-3p, hsa-miR-6885-5p, hsa-miR-6887-3p, hsa-miR-7703, hsa-miR-8485,
hsa-miR-92a-3p, hsa-miR-92b-3p, hsa-miR-935
